Organism: Drosophila melanogaster
Source: FlyBase phenotype annotations (phenotypic class, or the anatomical structure affected)
Further genes annotated only to more specific terms: 776

Genes whose perturbation gives this phenotype (19):
- Arp3 (Actin-related protein 3): Arp3<515FC> (somatic clone) PMID:19543274; Arp3<1066PC> (somatic clone) PMID:19543274
- Arpc1 (Actin-related protein 2/3 complex, subunit 1): Arpc1<Q25st> (somatic clone) PMID:19543274
- brm (brahma): brm<2> (somatic clone) PMID:9475737
- Cep290 (Centrosomal protein 290kDa): Cep290<mecH> PMID:25447994
- dally (division abnormally delayed): dally<80> PMID:21305649
- dlp (dally-like): dlp<MH20> (increased number) PMID:21305649
- H (Hairless): H<3> (adult stage) PMID:28174239; H<mutNLS3NES> (adult stage, decreased number) PMID:38790181; H<LLAA> (adult stage, decreased number) PMID:38790181; 5 more
- Hakai (hakai): Hakai<1> (somatic clone, increased number) PMID:19682089
- mt:CoI (mitochondrial Cytochrome c oxidase subunit I): mt:CoI<R301S> PMID:18653897
- N (Notch): N<55e11> (adult stage, increased number) PMID:28174239; N<Ax-16> (adult stage) PMID:28174239
- Notum (notum): Notum<I6> (ectopic) PMID:21305649
- Poxn (Pox neuro): Poxn<ΔM22-B5> (ectopic) PMID:12421707
- rumi (rumi): rumi<Δ26> (somatic clone, heat sensitive) PMID:21949356
- sc (scute): sc<ase-1> (ectopic) PMID:20868489
- sens (senseless): sens<E2> (somatic clone) PMID:16624856
- Snr1 (Snf5-related 1): Snr1<R3> (somatic clone) PMID:12645932; Snr1<R3> (supernumerary & adult abdomen, somatic clone) PMID:12645932
- Sox15 (Sox box protein 15): Sox15<4AA> PMID:19232522
- Sulf1 (Sulfated): Sulf1<Δ1> (increased number) PMID:21305649
- wdp (windpipe): wdp<KO.ΔCDS> (adult stage, increased number) PMID:32049582

Phenotype: mechanosensory chaeta
Bristle that is innervated by a mechanosensory neuron that detects its movement due to wind, contact or other stimuli.
Identifier: FBbt:00005181
Synonyms: mechanosensory bristle
Parent terms: is a mechanosensory sensory organ; is a chaeta
Child terms with annotated genes: maxillary palp bristle (3); labellar taste bristle (31); chemosensory ventral triple row bristle (8); macrochaeta (640); microchaeta (275); leg mechanosensory bristle (23); wing margin mechanosensory bristle (9); adult abdominal mechanosensory chaeta (21); adult thoracic mechanosensory chaeta (205)
